Organism: Mus musculus
Source: Enrichr library MGI Mammalian Phenotype 2017
Set type: genes associated with a phenotype

Genes (39):
- Abca12 (ATP-binding cassette, sub-family A member 12)
- Acer1 (alkaline ceramidase 1)
- Ahr (aryl-hydrocarbon receptor)
- Alox12b (arachidonate 12-lipoxygenase, 12R type)
- Blmh (bleomycin hydrolase)
- Cst6 (cystatin E/M)
- Degs1 (delta 4-desaturase, sphingolipid 1)
- Dgat1 (diacylglycerol O-acyltransferase 1)
- Dsg4 (desmoglein 4)
- Ercc2 (excision repair cross-complementing rodent repair deficiency, complementation group 2)
- Erp44 (endoplasmic reticulum protein 44)
- Flg (filaggrin)
- Foxp3 (forkhead box P3)
- Grhl3 (grainyhead like transcription factor 3)
- Hsd3b7 (hydroxy-delta-5-steroid dehydrogenase, 3 beta- and steroid delta-isomerase 7)
- Ikbkg (inhibitor of kappaB kinase gamma)
- Itgb2 (integrin beta 2)
- Keap1 (kelch-like ECH-associated protein 1)
- Krt1 (keratin 1)
- Krt10 (keratin 10)
- Krt2 (keratin 2)
- Lbr (lamin B receptor)
- Ldlr (low density lipoprotein receptor)
- Lrig1 (leucine-rich repeats and immunoglobulin-like domains 1)
- Mefv (Mediterranean fever)
- Nfkbia (nuclear factor of kappa light polypeptide gene enhancer in B cells inhibitor, alpha)
- Nfkbiz (nuclear factor of kappa light polypeptide gene enhancer in B cells inhibitor, zeta)
- Rag1 (recombination activating 1)
- Relb (Relb proto-oncogene, NFKB subunit)
- Scd1 (stearoyl-Coenzyme A desaturase 1)
- Sharpin (SHANK-associated RH domain interacting protein)
- Slc27a4 (solute carrier family 27 (fatty acid transporter), member 4)
- Slc39a2 (solute carrier family 39 (zinc transporter), member 2)
- Snap29 (synaptosomal-associated protein 29)
- Spink5 (serine peptidase inhibitor, Kazal type 5)
- St14 (suppression of tumorigenicity 14 (colon carcinoma))
- Tfap2b (transcription factor AP-2 beta)
- Trpv3 (transient receptor potential cation channel, subfamily V, member 3)
- Xpa (xeroderma pigmentosum, complementation group A)

Set: MP:0001192 scaly skin
